erbb1
Homo sapiens, Harmonizome dataset GeneRIF Biological Term Annotations

Set type: biological term
Association: gene-biological term associations from literature-supported statements describing functions of genes
Measurement: association by literature curation

Genes (14):
- BTC (betacellulin)
- CAV1 (caveolin 1)
- EGF (epidermal growth factor)
- EGFR (epidermal growth factor receptor)
- ERBB2 (erb-b2 receptor tyrosine kinase 2)
- ERBB3 (erb-b2 receptor tyrosine kinase 3)
- ERBB4 (erb-b2 receptor tyrosine kinase 4)
- IL24 (interleukin 24)
- ITGA6 (integrin subunit alpha 6)
- ITGB4 (integrin subunit beta 4)
- MUC1 (mucin 1, cell surface associated)
- PTPA (protein phosphatase 2 phosphatase activator)
- SRC (SRC proto-oncogene, non-receptor tyrosine kinase)
- YBX1 (Y-box binding protein 1)
